Organism: Homo sapiens
Source: miEAA, miRWalk Diseases mature

microRNAs (2):
hsa-miR-155-5p, hsa-miR-16-5p

microRNA set: Sprains and Strains
